microRNA: mmu-miR-431
Species: Mus musculus
Database: miRecords validated targets

Validated targets (1):
- Rtl1 (retrotransposon Gaglike 1): PMID 15854907
